GAD Gene-Disease Associations
Organism: Homo sapiens
Source: Harmonizome
Gene-disease associations curated from genetic association studies

## carcinoma, hepatocellular; hepatitis c
disease cluster belonging to disease group cancer (Genetic Association Database)
Genes: SOD2

## aromatase inhibitors
disease cluster belonging to disease group metabolic (Genetic Association Database)
Genes: TCL1A

## anxiety disorders
Genes: SLC6A4

## severe ulcerative colitis
disease cluster belonging to disease group immune (Genetic Association Database)
Genes: NFKBIL1

## epilepsy; seizures; syndrome
disease cluster belonging to disease group neurological (Genetic Association Database)
Genes: ALDH5A1, GABRR2, KCNAB1, KCNMB4, SYN2

## depressive episode, major
disease cluster belonging to disease group psych (Genetic Association Database)
Genes: TPH1

## lead toxicity
disease cluster belonging to disease group metabolic (Genetic Association Database)
Genes: ALAD, ARSA, HPRT1, MGP, NOS3, VDR

## asthma; atopy; dermatitis and eczema
disease cluster belonging to disease group immune (Genetic Association Database)
Genes: CSF2

## myotonic dystrophy
Genes: ACE, CLCN1, CNBP, DMPK

## inflammation; intracranial arteriovenous malformation; intracranial arteriovenous malformations; intracranial hemorrhages
disease cluster belonging to disease group unknown (Genetic Association Database)
Genes: IL6, TNF

## inflammatory bowel disease, nos; inflammatory bowel diseases; osteoporosis
disease cluster belonging to disease group unknown (Genetic Association Database)
Genes: IL6, VDR

## fluorouracil toxicity
disease cluster belonging to disease group pharmacogenomic (Genetic Association Database)
Genes: DPYD

## idiopathic epilepsy
disease cluster belonging to disease group neurological (Genetic Association Database)
Genes: SYN2

## adult atopic dermatitis
disease cluster belonging to disease group other (Genetic Association Database)
Genes: IL4R

## hemorrhage, intracerebral
disease cluster belonging to disease group cardiovascular (Genetic Association Database)
Genes: F13A1, SERPINA3

## bmi rosiglitazone or pioglitazone
disease cluster belonging to disease group pharmacogenomic (Genetic Association Database)
Genes: ADIPOR2, ADORA1

## cognitive ability ; hypertension
disease cluster belonging to disease group cardiovascular (Genetic Association Database)
Genes: APOE

## intracranial aneurysm; subarachnoid hemorrhage
disease cluster belonging to disease group cardiovascular (Genetic Association Database)
Genes: IL6

## muscular dystrophies; muscular dystrophies, limb-girdle
disease cluster belonging to disease group unknown (Genetic Association Database)
Genes: FKTN, LARGE1, POMGNT1, POMT1, POMT2

## efficacy and tolerability of simvastatin
disease cluster belonging to disease group pharmacogenomic (Genetic Association Database)
Genes: CYP2D6

## fatal drug intoxication
disease cluster belonging to disease group other (Genetic Association Database)
Genes: CYP2C19, CYP2D6

## hypertension; kidney diseases
disease cluster belonging to disease group cardiovascular (Genetic Association Database)
Genes: ACE, AGT, AGTR1, CYP11B2

## hepatitis b; hepatitis d
disease cluster belonging to disease group infection (Genetic Association Database)
Genes: TGFB1

## anxiety disorder; depressive disorder, major; panic disorder
disease cluster belonging to disease group psych (Genetic Association Database)
Genes: MAOA

## hepatitis c; viremia
disease cluster belonging to disease group infection (Genetic Association Database)
Genes: ENPP1

## aggressive personality traits
disease cluster belonging to disease group psych (Genetic Association Database)
Genes: COMT

## degenerative arthropathy ; hip fractures; osteoarthritis; osteoarthritis, hip; osteoarthritis, knee; osteoporosis
disease cluster belonging to disease group metabolic (Genetic Association Database)
Genes: FRZB, LRP5, LRP6, SOST

## diverse hyperlipidaemic phenotypes
disease cluster belonging to disease group other (Genetic Association Database)
Genes: APOC3

## optic atrophy
Xref MGI. (Human Disease Ontology, DOID_5723)
Genes: OPA1

## erythema
Redness of the skin, caused by hyperemia of the capillaries in the lower layers of the skin. (Human Phenotype Ontology, HP_0010783)
Genes: IL1A, IL1B, IL1RN, TNF

